# neonatal nephrocutaneous inflammatory syndrome

Organism: Danio rerio
Source: Alliance of Genome Resources disease annotations
Evidence codes: IEA electronic annotation

An autoinflammatory disease characterized by intrauterine growth retardation and premature birth, fragile infection-prone skin, and nephromegaly with tubular dysfunction that has material basis in mutation in homozygous or compound heterozygous mutation in the EGFR gene on chromosome 7p11.

Associated genes (2):
- egfrb (epidermal growth factor receptor b (erythroblastic leukemia viral (v-erb-b) oncogene homolog, avian)): implicated via orthology, IEA based on EGFR (Hsa)
- egfra (epidermal growth factor receptor a (erythroblastic leukemia viral (v-erb-b) oncogene homolog, avian)): implicated via orthology, IEA based on EGFR (Hsa)

Identifier: DOID:0061191
Synonyms: neonatal inflammatory skin and bowel disease 2; NISBD2; NNCIS
Parent terms: is a autosomal recessive disease; is a autoinflammatory disease; is a myocarditis; is a Neonatal Inflammatory Skin and Bowel Disease
